microRNA set: CHTOP
Species: Homo sapiens
Database: miEAA, miRTarBase mature

microRNAs (29):
- hsa-let-7f-5p
- hsa-miR-186-5p
- hsa-miR-296-3p
- hsa-miR-6876-5p
- hsa-miR-193b-3p
- hsa-miR-4457
- hsa-miR-6077
- hsa-miR-4500
- hsa-miR-197-3p
- hsa-miR-449b-3p
- hsa-let-7d-5p
- hsa-miR-1287-3p
- hsa-miR-98-5p
- hsa-let-7b-5p
- hsa-miR-8065
- hsa-miR-6804-5p
- hsa-let-7e-5p
- hsa-let-7a-5p
- hsa-miR-155-5p
- hsa-miR-4476
- hsa-miR-586
- hsa-miR-92a-3p
- hsa-let-7g-5p
- hsa-miR-609
- hsa-miR-4458
- hsa-miR-5700
- hsa-let-7i-5p
- hsa-miR-4257
- hsa-let-7c-5p
